Transcription factor: FLO8 (pseudo)
Organism: Saccharomyces cerevisiae
Source: TFLink, small- and large-scale evidence

Targets (824):
AAC1, ABF2, ACA1, ACC1, ACH1, ACS2, ADA2, ADH4, ADH5, ADK2, AFG2, AFT1, AFT2, AGA2, AGE1, AHC1, AIM17, AIM19, AIM23, ALD2, ALD5, ALD6, ALG3, ALR1, ALT2,
ANB1, API2, APL4, APT2, AQY1, AQY2, ARE1, ARE2, ARG5, ARG7, ARG82, ARN1, ARO8, ARO9, ARP7, ASC1, ASF1, ASH1, ASI3, AST2, ATG1, ATG22, ATG26, ATG33, ATG34,
ATG39, ATG9, ATO3, ATP15, ATP18, ATP23, ATP5, AVL9, BAP2, BAT1, BCD1, BCK1, BDF1, BDF2, BGL2, BIG1, BIO2, BMH1, BNA3, BNA5, BNA6, BNR1, BOR1, BRL1, BRP1,
BSC1, BSD2, BUD17, BUD21, BUD31, BUD5, BUL1, BUR6, BXI1, CAP1, CAR2, CAT5, CBT1, CCC1, CCW12, CCW22, CDC13, CDC16, CDC39, CDC42, CDC50, CDC6, CGR1, CHO1, CHS1,
CIK1, CIN2, CIN5, CIR2, CIT1, CLB1, CLF1, CLN1, CLN2, CLN3, CMC2, CMK2, CMP2, CMS1, COQ10, COQ8, COS1, COS12, COS2, COS3, COS4, COS6, COS8, COT1, COX14,
COX17, COX5A, COX8, CPR3, CPR8, CPT1, CRP1, CSC1, CSL4, CSM2, CSN9, CTF18, CTK3, CTP1, CTR9, CUP9, CUZ1, CWC2, CWP2, CYC7, CYS3, CYT1, DAL82, DAN1, DAS1,
DBP6, DCN1, DCP1, DDI3, DDR2, DER1, DFG16, DIA2, DIC1, DMA2, DML1, DPH1, DPM1, DSK2, DUG3, ECM1, ECM23, ECM25, ECM38, ECM4, EDC2, EFB1, EFT1, EGT2, EKI1,
ELO1, ELO2, ELP3, ELP6, ENB1, ENO2, EPT1, ERD2, ERG11, ERG25, ERG28, ERO1, ERT1, ERV29, EST1, EUG1, EXG1, FAA3, FAR1, FAR10, FCY2, FET3, FET4, FIT2, FKH1,
FKS1, FLO1, FLO10, FLO11, FLO8, FLO9, FMP10, FMP16, FMP33, FMP48, FOB1, FOL1, FRA1, FRS2, FRT1, FSF1, FTR1, FUN26, FUS3, GAC1, GAD1, GAL11, GAL2, GAS5, GAT2,
GCD6, GCN4, GCR1, GDH2, GEP3, GFD2, GIC2, GID8, GIP2, GIR2, GLC3, GLK1, GNP1, GOR1, GPD1, GPH1, GPI2, GPM2, GPX1, GRE3, GRX2, GRX5, GSY1, GSY2, GTO3,
GUK1, GYP7, HAP4, HCM1, HEM1, HHF1, HHT1, HIM1, HIR2, HIS1, HIS7, HIT1, HMF1, HMG1, HMG2, HMS1, HNT1, HO, HOG1, HOM3, HOM6, HOR7, HPA3, HPF1, HRK1,
HSE1, HSH49, HSK3, HSL7, HSM3, HSP104, HSP150, HSP30, HSP42, HST3, HTL1, HUB1, HXT1, HXT11, HXT13, HXT16, HXT2, HXT3, HXT6, HXT7, HXT8, ICS2, IDH1, IDH2, IFA38,
IGD1, ILV3, ILV5, IMA2, IMA5, IME1, IME2, INO1, INO4, IRC15, IRC24, IRS4, ISM1, ISU2, ITR1, IXR1, IZH2, IZH4, JEN1, JJJ1, JLP1, KEL2, KNH1, KNS1, KRE28,
KRE29, KRS1, KTI12, LAC1, LAS1, LCL1, LDB17, LDB19, LDB7, LEM3, LEU1, LEU2, LIP1, LOA1, LSB6, LSM5, LSM7, LSP1, LYS1, MAM33, MCH5, MCM7, MCP1, MDE1, MDH2,
MDJ1, MDJ2, MDL2, MDM20, MDM34, MDV1, MED7, MET1, MET14, MET16, MET17, MET32, MET4, MET8, MFB1, MGA1, MGR2, MHT1, MIG2, MIG3, MIP1, MIT1, MIX23, MMP1, MMR1,
MMS1, MNN1, MOD5, MOT3, MPH2, MPH3, MRC1, MRP10, MRP17, MRPL15, MRPL17, MRPL31, MRPL36, MRPL49, MRPL51, MRPS17, MRPS18, MRS1, MRX7, MSB2, MSH3, MSH5, MSN2, MSS1, MSS4,
MTR4, MUD1, MUP1, MUP3, MXR1, NAB2, NAM9, NAT1, NAT4, NCA3, NCE102, NCP1, NDC80, NDD1, NDE1, NDI1, NDJ1, NDT80, NET1, NHX1, NKP2, NNF2, NOP16, NOP53, NRD1,
NRG1, NRG2, NTA1, NTO1, NTR2, NUF2, NUP42, NYV1, OAC1, OAR1, OCT1, OLI1, OPT1, ORC4, OTU1, OYE3, PAI3, PAM17, PAP2, PAU21, PAU23, PDC6, PDR11, PDR12, PEP4,
PER33, PET309, PET8, PET9, PFA4, PFF1, PFK27, PGA2, PGC1, PGK1, PGM2, PGU1, PHD1, PHM6, PHM7, PHO2, PHO3, PHO4, PHO5, PHO8, PHO80, PHO89, PIC2, PIN4, PIR5,
PLB2, PML39, PMP3, PMT4, POG1, POL4, POM33, POP4, POR1, PPG1, PPX1, PRC1, PRD1, PRE1, PRE10, PRE8, PRI1, PRI2, PRM10, PRM4, PRM5, PRM7, PRO3, PRY1, PRY3,
PSA1, PSK2, PSP1, PST1, PSY2, PTK1, PUB1, PUN1, PUP3, PUS2, PUS4, PXL1, QCR10, QCR2, QCR9, QDR2, RAD14, RAD18, RAD53, RAD54, RAD55, RAS2, RBA50, RBD2, RBS1,
RCO1, RDS1, REX3, RFC1, RFS1, RFX1, RGI1, RGI2, RGS2, RHO3, RHO5, RIM101, RIM4, RIO2, RMD1, RMD6, RMI1, RNA14, RNP1, RNR2, RNR4, ROK1, ROX1, RPA190, RPA34,
RPI1, RPL12A, RPL14B, RPL15B, RPL17B, RPL18B, RPL19B, RPL1A, RPL20B, RPL23B, RPL3, RPL5, RPL6B, RPN4, RPN6, RPS0A, RPS10A, RPS19A, RPS1A, RPS22B, RPS23A, RPS3, RPS30A, RPS6B, RPT2,
RPT3, RRF1, RRG1, RRP7, RRP8, RRT8, RSB1, RSC4, RSF2, RSM7, RTA1, RTF1, RTN1, RUP1, SAD1, SAE3, SAM1, SAM3, SAP185, SAR1, SCT1, SCW4, SDH2, SDH3, SDS22,
SDS23, SDS24, SEC8, SED1, SEI1, SEM1, SFB3, SFG1, SFH5, SFK1, SGS1, SHE10, SHM2, SHO1, SHR5, SHU2, SIF2, SIM1, SIP4, SIT4, SKI7, SKS1, SLF1, SLM5, SLU7,
SMD1, SMD2, SMD3, SME1, SMF1, SMK1, SMT3, SNA2, SNF4, SNO4, SNQ2, SNT309, SOD1, SOK2, SOL3, SOL4, SOV1, SPA2, SPC2, SPC24, SPC42, SPG3, SPG5, SPI1, SPL2,
SPO13, SPO73, SPO77, SPP41, SPR3, SPS100, SPS19, SPS4, SPT2, SPT23, SPT6, SRD1, SRL2, SRM1, SRP1, SRP40, SRV2, SSA2, SSE2, SSF2, SSH1, SSK22, SSN3, SSN8, SSQ1,
STB5, STE18, STE4, STF2, STI1, STL1, STN1, STO1, STP3, STP4, STR3, SUL2, SUP35, SUR7, SUT1, SWH1, SWI1, SWM2, SYM1, TAH1, TAH18, TBS1, TDA8, TDH1, TEA1,
TEC1, TED1, TEF1, TEL2, TFA2, TFB3, TFS1, TGL2, THI11, THI12, THI2, THI5, TIF11, TIM13, TIM17, TIM21, TIM23, TIP20, TIR1, TIR2, TIR3, TMA10, TMA17, TMA23, TMA7,
TOA1, TOS8, TPC1, TPI1, TPM2, TPO1, TPO2, TPO3, TPO4, TPS1, TPS2, TRM13, TRM5, TRP2, TRP4, TRR2, TRS23, TSA1, TSL1, TSR4, TUB4, TVP15, TY1B-A, TY1B-DR4, TY1B-DR5,
TY1B-DR6, TY2A-B, TY2B-B, TY2B-DR1, TY2B-DR3, TY2B-OR2, TYE7, UBC4, UBC6, UBP14, UBR1, UBX6, UFE1, UGA2, UGA4, UIP3, UME6, URA3, URA5, UTH1, UTR2, UTR5, VAM3, VBA2, VHC1,
VHR1, VHS3, VIK1, VMA16, VMA3, VMA5, VMA8, VPH1, VPS3, VPS33, VPS4, VPS53, VPS55, VPS68, VTC1, VTH1, WAR1, WHI2, WSC3, WSC4, WTM1, YAE1, YAP1, YAP6, YBT1,
YCK1, YCT1, YDC1, YEF1, YET3, YGP1, YIP3, YMC1, YML6, YNG1, YOP1, YOX1, YPK2, YPQ1, YPS1, YPS3, YPT6, YRF1-7, YRO2, YTA6, YTM1, ZEO1, ZRG17, ZRG8
